# epidermal necrosis

Organism: Mus musculus
Source: Mouse Genome Informatics, Mammalian Phenotype annotations of single-gene genotypes

morphological changes resulting from pathological death of the epidermal layer of skin; usually due to irreversible damage

Genes whose perturbation gives this phenotype (6):
- Slc27a4 (solute carrier family 27 (fatty acid transporter), member 4): Slc27a4<pskn>/Slc27a4<pskn> PMID:23226340
- Rela (Rela proto-oncogene, NFKB subunit): Rela<tm2.1Gho>/Rela<tm2.1Gho> PMID:20713516
- Fas (Fas cell surface death receptor): Fas<lpr>/Fas<lpr> PMID:16541466
- Smn1 (survival motor neuron 1): Smn1<tm2Mrph>/Smn1<tm6(SMN2)Mrph> PMID:22802075; Smn1<tm4(SMN2)Mrph>/Smn1<tm6(SMN2)Mrph> PMID:22802075; Smn1<tm5(Smn1/SMN2)Mrph>/Smn1<tm5(Smn1/SMN2)Mrph> PMID:22802075; 1 more
- Ttc7 (tetratricopeptide repeat domain 7): Ttc7<hea>/Ttc7<hea> PMID:15155459
- Ankrd1 (ankyrin repeat domain 1): Ankrd1<tm1.2Jmda>/Ankrd1<tm1.2Jmda> PMID:25452119

Identifier: MP:0001220
Synonyms: epidermis necrosis; necrotic skin epidermis
Parent terms: is a abnormal epidermal layer morphology
